Set: GOBP_REGULATION_OF_SMOOTH_MUSCLE_CONTRACTION
Species: Homo sapiens
Database: MSigDB 2026.2.Hs, GO biological process
Description: regulation of smooth muscle contraction
Exact source: GO:0006940

Members (56):
- TACR2 (tachykinin receptor 2)
- OXTR (oxytocin receptor)
- SRF (serum response factor)
- ADRA1A (adrenoceptor alpha 1A)
- MIR153-1 (microRNA 153-1)
- ATP2B1 (ATPase plasma membrane Ca2+ transporting 1)
- TNNI3 (troponin I3, cardiac type)
- CHRM3 (cholinergic receptor muscarinic 3)
- CHRNA3 (cholinergic receptor nicotinic alpha 3 subunit)
- STUB1 (STIP1 homology and U-box containing protein 1)
- EDN2 (endothelin 2)
- DAPK3 (death associated protein kinase 3)
- ADRA2A (adrenoceptor alpha 2A)
- MIR21 (microRNA 21)
- CALHM5 (calcium homeostasis modulator family member 5)
- DOCK5 (dedicator of cytokinesis 5)
- OXT (oxytocin/neurophysin I prepropeptide)
- GHSR (growth hormone secretagogue receptor)
- CALCA (calcitonin related polypeptide alpha)
- SPX (spexin hormone)
- EDN1 (endothelin 1)
- NMUR2 (neuromedin U receptor 2)
- TACR3 (tachykinin receptor 3)
- ADRA2B (adrenoceptor alpha 2B)
- SPHK1 (sphingosine kinase 1)
- CHRM2 (cholinergic receptor muscarinic 2)
- ADRB2 (adrenoceptor beta 2)
- CAV1 (caveolin 1)
- MIR143 (microRNA 143)
- MYLK (myosin light chain kinase)
- TACR1 (tachykinin receptor 1)
- CTTN (cortactin)
- ABAT (4-aminobutyrate aminotransferase)
- RGS2 (regulator of G protein signaling 2)
- SOD1 (superoxide dismutase 1)
- EDN3 (endothelin 3)
- CNN1 (calponin 1)
- ADRA2C (adrenoceptor alpha 2C)
- OXGR1 (oxoglutarate receptor 1)
- F2R (coagulation factor II thrombin receptor)
- MIR145 (microRNA 145)
- KCNB2 (potassium voltage-gated channel subfamily B member 2)
- GHRL (ghrelin and obestatin prepropeptide)
- GPER1 (G protein-coupled estrogen receptor 1)
- PRKG1 (protein kinase cGMP-dependent 1)
- ZDHHC21 (zDHHC palmitoyltransferase 21)
- DOCK4 (dedicator of cytokinesis 4)
- ITGA2 (integrin subunit alpha 2)
- SETD3 (SET domain containing 3, actin N3(tau)-histidine methyltransferase)
- ADRB3 (adrenoceptor beta 3)
- KIT (KIT proto-oncogene, receptor tyrosine kinase)
- MAP2K1 (mitogen-activated protein kinase kinase 1)
- INS (insulin)
- PROK2 (prokineticin 2)
- MYOCD (myocardin)
- NMU (neuromedin U)
